Organism: Rattus norvegicus
Source: Rat Genome Database disease ontology annotations
Evidence codes: ISO sequence orthology

Genes annotated directly (46):
- Ercc4 (ERCC excision repair 4, endonuclease catalytic subunit): ISO from ClinVar PMID:23623386
- Il5 (interleukin 5): ISO PMID:15368290
- Tfpi (tissue factor pathway inhibitor): treatment, ISO PMID:19874310
- Etv6 (ETS variant transcription factor 6): ISO from CTD PMID:15217836
- Fh (fumarate hydratase): ISO from ClinVar PMID:25741868
- Bcr (BCR activator of RhoGEF and GTPase): ISO PMID:9310467
- Abl1 (ABL proto-oncogene 1, non-receptor tyrosine kinase): treatment, ISO PMID:21481795
- Tp53 (tumor protein p53): disease progression, ISO PMID:22699455
- Runx1 (RUNX family transcription factor 1): ISO from CTD PMID:15217836 | onset, ISO PMID:21822204
- Tnfsf8 (TNF superfamily member 8): ISO from CTD PMID:9058727
- Pdgfra (platelet derived growth factor receptor alpha): treatment, ISO PMID:22447844
- Ccnd1 (cyclin D1): ISO PMID:23169640
- Wt1 (WT1 transcription factor): ISO from ClinVar PMID:12640141
- Mga (MAX dimerization protein MGA): ISO from CTD PMID:24413735
- Dux4 (double homeobox 4): ISO from CTD PMID:27019113
- Crlf2 (cytokine receptor-like factor 2): ISO from CTD PMID:24141364
- Tcf3 (transcription factor 3): ISO from CTD PMID:19246562
- Myc (MYC proto-oncogene, bHLH transcription factor): ISO PMID:22120021
- Myb (MYB proto-oncogene, transcription factor): disease progression, ISO PMID:21853052
- Ido1 (indoleamine 2,3-dioxygenase 1): ISO from CTD PMID:35687267
- Ikzf1 (IKAROS family zinc finger 1): ISO from CTD PMID:24141364 | disease progression, ISO PMID:22699455
- Flt3 (Fms related receptor tyrosine kinase 3): ISO PMID:8562934
- Akr1c3 (aldo-keto reductase family 1, member C3): treatment, ISO PMID:26116659
- Isx (intestine-specific homeobox): ISO from CTD PMID:35687267
- Tnfsf13 (TNF superfamily member 13): ISO PMID:15488762
- Rb1 (RB transcriptional corepressor 1): ISO from ClinVar PMID:25741868
- Brd2 (bromodomain containing 2): ISO PMID:14563639
- Cdkn2a_v2: ISO PMID:21622646 | treatment, ISO PMID:16618932
- Gata3 (GATA binding protein 3): ISO from CTD PMID:24141364
- Stat5a (signal transducer and activator of transcription 5A): ISO PMID:27018255
- Stk11 (serine/threonine kinase 11): ISO from ClinVar PMID:25741868
- Bcl2l1 (Bcl2-like 1): severity, ISO PMID:18216295
- Irf8 (interferon regulatory factor 8): ISO PMID:20585039
- F3 (coagulation factor III, tissue factor): treatment, ISO PMID:19874310
- F13a1 (coagulation factor XIII A1 chain): ISO PMID:16894461
- Ccn2 (cellular communication network factor 2): ISO from CTD PMID:24154679
- Atf7ip (activating transcription factor 7 interacting protein): ISO from CTD PMID:24413735
- Irf4 (interferon regulatory factor 4): ISO PMID:20585039; ISO PMID:21818355; ISO PMID:25006123
- Cdkn2a (cyclin-dependent kinase inhibitor 2A): ISO PMID:21622646 | susceptibility, ISO PMID:26104880 | treatment, ISO PMID:16618932
- Ahr (aryl hydrocarbon receptor): ISO from CTD PMID:35687267
- Tdo2 (tryptophan 2,3-dioxygenase): ISO from CTD PMID:35687267
- Sufu (SUFU negative regulator of hedgehog signaling): ISO from ClinVar PMID:25741868
- Pax5 (paired box 5): ISO from CTD PMID:24013638
- Stat3 (signal transducer and activator of transcription 3): ISO from CTD PMID:19796711
- Nf1 (neurofibromin 1): ISO from ClinVar PMID:17576681
- Cyp3a9 (cytochrome P450, family 3, subfamily a, polypeptide 9): treatment, ISO PMID:21225912

Further genes annotated to more specific terms (65):
Thbd, Itga4, Plcg2, Farp2, Bmf, Clec2m, Sf3b1, Polb, Ctla4, Ifng, Abcg2, Mir145, Cd40lg, Gnas, Atm, Acoxl, Qpct, Ercc2, Ms4a1, Cbl, Msh6, Tnfsf11, Icam1, Bcl2, Cd79b,
P2rx7, Il1a, Tert, Rbl2, Tnfrsf10b, Bcl11a, Topbp1, Dnmt3b, Aicda, Cd86, Sp140, Pecam1, Btk, Cd40, Apoe, Il19, Mir143, Tnfrsf11a, Il10, Dkc1, Tnf, Bmpr1a, Il1b, Fas, Lef1,
Pmaip1, Vdr, Palb2, Pramex1, Ppp2r5c, Il6, Ccdc50, Xrcc1, Mthfr, Cpeb1, Cd5, Tfrc, Prkd2, Ptgs2, Il1rn

Disease: B-lymphoblastic leukemia/lymphoma
A B-cell acute lymphoblastic leukemia that is characterized by the presence of too many B-cell lymphoblasts in the blood and bone marrow.
Identifier: DOID:0080630
Synonyms: acute pre-B-cell leukemia; B-ALL; B-cell leukemia; B-cell leukemias; B-cell lymphocytic leukemia; B-cell lymphocytic leukemias
Parent terms: is a B-cell acute lymphoblastic leukemia; is a B-cell lymphoma
Child terms with annotated genes: childhood B-cell acute lymphoblastic leukemia (1); B-lymphoblastic leukemia/lymphoma with BCR-ABL1 (1); B-lymphoblastic leukemia/lymphoma MLL rearranged (1); B-lymphoblastic leukemia/lymphoma with ETV6-RUNX1 (3); B-Cell Chronic Lymphocytic Leukemia (66)
